PD233055
Homo sapiens, Probes & Drugs

Targets (19):
- KDM4E (lysine demethylase 4E): biochemical pActivity 4.5
- ALOX15 (arachidonate 15-lipoxygenase): biochemical pActivity 4.6
- HPGD (15-hydroxyprostaglandin dehydrogenase): biochemical pActivity 4.6
- FBXO3 (F-box protein 3): biochemical pActivity 4.55
- ALOX12 (arachidonate 12-lipoxygenase, 12S type): biochemical pActivity 5.5
- SMN1 (survival of motor neuron 1, telomeric): biochemical pActivity 4.6
- ALDH1A1 (aldehyde dehydrogenase 1 family member A1): biochemical pActivity 4.5
- CASP7 (caspase 7): biochemical pActivity 4.9
- LEF: biochemical pActivity 5.0
- RORC (RAR related orphan receptor C): biochemical pActivity 8.3
- GAA (alpha glucosidase): biochemical pActivity 4.65
- TGR: biochemical pActivity 4.15
- PTPN11 (protein tyrosine phosphatase non-receptor type 11): biochemical pActivity 4.65
- GLA (galactosidase alpha): biochemical pActivity 4.45
- ALPG (alkaline phosphatase, germ cell): biochemical pActivity 5.21
- HSD17B10 (hydroxysteroid 17-beta dehydrogenase 10): biochemical pActivity 4.6
- MAPT (microtubule associated protein tau): biochemical pActivity 4.6
- CASP1 (caspase 1): biochemical pActivity 4.8
- FFP: biochemical pActivity 4.1
